Organism: Drosophila melanogaster
Source: FlyEnrichr library GO Biological Process 2018
Set type: genes annotated to a Gene Ontology biological process

Genes (16):
Arf1 bsk ctp Cul1 Dhc64C EcR Fas2 heca InR Mical Pi3K92E Roc1a Sec71 slmb Sox14 spn-F

Gene list: regulation of neuron remodeling (GO:1904799)
